Set: HS-578-T
Species: Homo sapiens
Database: Harmonizome dataset COSMIC Cell Line Gene CNV Profiles
Set type: cell line
Association: gene-cell line associations by copy number variation of gene across cell lines
Measurement: copy number variation by microarray

High copy number (429):
GUSBP4 CYP7B1 LOC401463 CRH MTFR1 BHLHE22 TRIM55 DNAJC5B LINC00251 PDE7A ARMC1 SNHG6 PREX2 MCMDC2 SNORD87 COPS5 PTTG3P C8orf44-SGK3 VCPIP1 MYBL1 ADHFE1 C8orf44 SGK3 PPP1R42 TCF24
RRS1 VXN MIR124-2 ADGRB1 ARC CSPP1 ARFGEF1 RAD54B LOC100288181 MAFA LY6D RHPN1 MAPK15 PYCR3 LYNX1 CCDC166 MIR4472-1 THEM6 FSBP GEM RHPN1-AS1 GFUS ZNF707 LOC286189 SACK1H
TIGD5 MROH6 MIR4664 PSCA LINC02878 JRK LYPD2 LOC100505718 LY6K ZC3H3 EEF1D TSNARE1 SLURP1 GSDMD LINC00051 NIPAL2 GLI4 ZNF623 VIRMA RIDA MIR937 GML LAPTM4B NRBP2 PUF60
EPPK1 SNORA72 CYP11B1 C8orf34 PRDM14 GPIHBP1 SCRIB ZNF696 ZFP41 CDH17 POP1 PDP1 TOP1MT RPL30 MIR378D2 MTDH ZNF250 ZNF251 ARHGAP39 SLEAR ZNF16 RBM12B-AS1 SLCO5A1 PTP4A3 ZNF517
RNF19A POLR2K RBM12B SULF1 GPT ZNF7 ZNF34 LOC100288748 SPAG1 CIBAR1-DT KCNS2 COMMD5 CIBAR1 PPP1R16A LRRC24 LY6E-DT MROH5 LY6S-AS1 C8orf82 CDC42P3 MIR661 ZNF252P-AS1 TMED10P1 RECQL4 RPL8
SLC33A2 LY6E TMEM67 ZNF252P LRRC14 FBXL6 TRAM1 TSPYL5 CPSF1 LY96 MIR939 MIR1234 FZD6 VPS28 LINC02906 ANKRD46 MIR4471 INTS8 BAALC PLEC KIFC2 NCOA2 ESRP1 MIR3151 FBXO43
LY6H TONSL ADCK5 RGS22 SNX31 TRIQK YWHAZ FOXH1 LACTB2 TMEM70 GPR20 SCRT1 XKR9 DPY19L4 OSR2 SLC52A2 ELOC LOC286190 SLC39A4 PABPC1 CATSPERQ ZFTRAF1 COX6C UBE2W PARP10
STK3 PLEKHF2 STAU2-AS1 SBSPON MIR875 STAU2 SDC2 UQCRB TP53INP1 CCNE2 LOC392232 SLC25A32 PI15 TERF1 LOC100500773 RIPK2 CPNE3 MSC CTHRC1 MIR599 CPQ GDF6 KLF10 NDUFAF6 TRPA1
PTDSS1 RUNX1T1 FLJ46284 ZNF706 RPL7 RDH10 MIR3150B MIR3150A EYA1 ATP6V1C1 PEX2 OSGIN2 RMDN1 NACA4P SLC7A13 OTUD6B JPH1 ZFHX4-AS1 AZIN1 SLC45A4 MIR2052 CNGB3 REXO1L2P MIR5681A PSKH2
GDAP1 CFAP418 DCAF13 NCALD HNF4G UBR5 MIR5680 MIR4661 MIR5681B ATP6V0D2 FLJ39080 WWP1 KCNB2 RRM2B ZFHX4 LOC100130301 VPS13B ODF1 DCAF4L2 NBN SLC26A7 PIP4P2 CALB1 DECR1 LINC00534
GRHL2 ZFAND1 CHRAC1 SLC10A5 DENND3 IL7 DPYS LOC101241902 ZC2HC1A SNX16 PKIA CHMP4C LRP12 IMPA1 DCSTAMP CNBD1 AGO2 STMN2 HEY1 FABP5 FABP4 FABP9 FABP12 MRPS28 PMP2
KCNK9 MIR5708 SYBU PAG1 ENY2 TPD52 RSPO2 ZBTB10 RIMS2 TRAPPC9 NUDCD1 TRHR EMC2 EIF3E EBAG9 PKHD1L1 PTK2 ZNF704 TMEM74 KCNV1 ZFPM2 COL22A1 ANGPT1 ABRA OXR1
FAM135B MIR30D MIR30B RAD21-AS1 LOC286094 RAD21 MIR3610 ZFAT-AS1 KHDRBS3 ST3GAL1 UTP23 EIF3H ZFAT AARD LINC00536 HHLA1 SLC30A8 MED30 MAL2 TNFRSF11B EFR3A COLEC10 OC90 TAF2 ENPP2
DSCC1 CCN3 SAMD12-AS1 EXT1 MIR5194 ASAP1-IT1 ASAP1 CYRIB ADCY8 SACK1A ZHX2 GSDMC SACK1A-AS1 DERL1 SAMD12 DEPTOR MIR4663 C8orf76 KLHL38 RNF139 TYW2 MTBP ZHX1 NTAQ1 HAS2
SNTB1 FBXO32 HAS2-AS1 ATAD2 TATDN1 TMEM65 ANXA13 NDUFB9 MTSS1 FAM91A1 COL14A1 MRPL13 FER1L6-AS1 ZNF572 SNORA31 FER1L6 WASHC5 SQLE NSMCE2 TRIB1 CCDC26 LINC00861 SNORA25 LRATD2 CPA6
PCAT1 MATN2 C8orf33 CYP11B2 MAF1 WDR97 SHARPIN SPATC1 GPAA1 MROH1 CYC1 BOP1 DGAT1 OPLAH HSF1 EXOSC4 GRINA MIR1206 LRRC69 CA2 LOC100132891 CA3 RBIS E2F5 CRISPLD1
MIR1208 MIR1205 MIR1207 LRRCC1 NECAB1 MMP16 CA13 CA1 TMEM64 SNORD77 RALYL LINC02912 CCAT1 NDRG1 POU5F1B SLA MIR2053 CCN4 HPYR1 DNAAF11 CSMD3 PHF20L1 TRPS1 TMEM71 KCNQ3
TG SNORD112 MIR1204 PVT1

Low copy number (4):
FLJ36000, FAM27E5, UBBP4, MTRNR2L1
